TXLNA (Homo sapiens): relations recorded in curated interaction databases

TXLNA interacts with ADSL (BioGRID) [PMID 35831314]; AHCY (BioGRID) [PMID 35831314]; AIMP1 (BioGRID) [PMID 35831314]; ARHGEF12 (BioGRID) [PMID 33961781]; ARIH1 (BioGRID) [PMID 27565346]; ATF1 (BioGRID) [PMID 26344197]; ATG16L1 (BioGRID) [PMID 30196744, 33961781, 35831314, 37689310]; ATRIP (BioGRID) [PMID 33961781]; AXIN2 (IntAct/BioGRID) [PMID 32296183]; AZI2 (BioGRID) [PMID 21903422]; BBOX1 (IntAct/BioGRID) [PMID 26186194, 28514442]; BIN3 (IntAct/BioGRID) [PMID 32296183]; BIRC3 (BioGRID) [PMID 30948266]; BRCA1 (BioGRID) [PMID 25184681]; BRMS1L (IntAct/BioGRID) [PMID 32296183]; BTF3 (IntAct/BioGRID) [PMID 25416956, 33644029, 33961781]; BTF3L4 (IntAct/BioGRID) [PMID 25416956, 32296183]; C1orf122 (IntAct/BioGRID) [PMID 28514442, 33961781]; CBY2 (IntAct/BioGRID) [PMID 25416956, 32296183]; CCAR1 (BioGRID) [PMID 35831314]; CCDC112 (IntAct/BioGRID) [PMID 32296183]; CCDC136 (IntAct/BioGRID) [PMID 25416956, 31515488, 32296183]; CCDC138 (BioGRID) [PMID 33961781]; CCDC146 (IntAct/BioGRID) [PMID 30886144, 32296183]; CCDC196 (IntAct/BioGRID) [PMID 32296183].
TXLNA interacts with CCDC33 (BioGRID) [PMID 32296183]; CCDC57 (IntAct/BioGRID) [PMID 32296183]; CCHCR1 (IntAct/BioGRID) [PMID 25416956, 29892012, 32296183]; CCNF (BioGRID) [PMID 36114006]; CDC34 (BioGRID) [PMID 29564676]; CDC37 (BioGRID) [PMID 35831314]; CDC5L (IntAct/BioGRID) [PMID 32296183]; CDR2 (IntAct/BioGRID) [PMID 25416956, 31515488, 32296183]; CENPF (BioGRID) [PMID 33961781]; CEP128 (IntAct/BioGRID) [PMID 26638075]; CEP135 (IntAct/BioGRID) [PMID 26638075, 33961781]; CEP152 (IntAct/BioGRID) [PMID 26638075]; CEP162 (IntAct/BioGRID) [PMID 26638075]; CEP43 (IntAct/BioGRID) [PMID 26638075]; CEP44 (IntAct/BioGRID) [PMID 25416956, 32296183]; CEP57 (IntAct/BioGRID) [PMID 32296183]; CEP57L1 (IntAct/BioGRID) [PMID 25416956, 32296183]; CEP63 (IntAct/BioGRID) [PMID 25416956, 26638075]; CEP89 (IntAct/BioGRID) [PMID 26638075]; CFAP53 (IntAct/BioGRID) [PMID 32296183]; CFTR (IntAct) [PMID 36012204]; CGAS (BioGRID) [PMID 30471916]; CNTRL (IntAct/BioGRID) [PMID 26638075]; CPNE2 (IntAct/BioGRID) [PMID 28514442, 33961781]; CUL3 (BioGRID) [PMID 26344197].
TXLNA interacts with CYP1A1 (BioGRID) [PMID 26186194]; DDX17 (BioGRID) [PMID 26344197]; DEUP1 (IntAct/BioGRID) [PMID 25416956, 32296183]; DHX15 (BioGRID) [PMID 26344197]; DMAP1 (IntAct/BioGRID) [PMID 32296183]; DNAJC2 (BioGRID) [PMID 33957083]; DST (BioGRID) [PMID 33961781]; DTNB (IntAct/BioGRID) [PMID 25416956, 31515488, 32296183]; DYRK1A (BioGRID) [PMID 30979931]; EFTUD2 (BioGRID) [PMID 28515276]; EGLN3 (BioGRID) [PMID 26972000]; EIF4ENIF1 (IntAct/BioGRID) [PMID 25416956]; ELAVL1 (BioGRID) [PMID 19322201]; ENTHD1 (BioGRID) [PMID 33961781]; EP300 (BioGRID) [PMID 33742100]; EPN2 (IntAct/BioGRID) [PMID 32296183]; EPRS1 (BioGRID) [PMID 22939629]; FAM161A (IntAct) [PMID 30886144]; FAM81A (IntAct/BioGRID) [PMID 32296183]; FAM9A (IntAct/BioGRID) [PMID 32296183]; FBF1 (IntAct/BioGRID) [PMID 26638075]; FUS (BioGRID) [PMID 26344197]; FZR1 (BioGRID) [PMID 33306668]; GAS8 (IntAct/BioGRID) [PMID 32296183]; GFOD2 (IntAct/BioGRID) [PMID 28514442].
TXLNA interacts with GOLGA2 (IntAct/BioGRID) [PMID 25416956]; GOLGA6A (IntAct/BioGRID) [PMID 32296183]; GORASP2 (IntAct/BioGRID) [PMID 25416956, 29892012, 32296183]; GRAMD2B (IntAct/BioGRID) [PMID 26186194, 28514442, 33961781]; H1-4 (IntAct/BioGRID) [PMID 30021884]; H1-5 (IntAct/BioGRID) [PMID 30021884]; HAP1 (BioGRID) [PMID 33961781]; HAUS3 (IntAct/BioGRID) [PMID 25416956, 32296183]; HENMT1 (IntAct/BioGRID) [PMID 28514442]; HIF1AN (IntAct/BioGRID) [PMID 28514442, 29426014, 33961781]; HMGA1 (IntAct/BioGRID) [PMID 30021884]; HNRNPA3 (BioGRID) [PMID 35831314]; HSP90AA1 (BioGRID) [PMID 35831314]; HSP90AB1 (BioGRID) [PMID 35831314]; HYPK (IntAct/BioGRID) [PMID 25416956, 32296183]; IARS1 (BioGRID) [PMID 22939629]; IFT74 (IntAct/BioGRID) [PMID 28514442, 33961781]; IKBKG (IntAct/DIP/HPRD) [PMID 14743216]; KANK2 (IntAct/BioGRID) [PMID 25416956, 32296183]; KARS1 (BioGRID) [PMID 22939629]; KIAA1328 (IntAct/BioGRID) [PMID 32296183]; KIF23 (BioGRID) [PMID 31586073]; KIF2B (IntAct/BioGRID) [PMID 28514442, 33961781]; KRT13 (IntAct/BioGRID) [PMID 25416956]; KRT14 (BioGRID) [PMID 33961781].
TXLNA interacts with KRT15 (IntAct/BioGRID) [PMID 25416956, 32296183]; KRT16 (BioGRID) [PMID 33961781]; KRT20 (IntAct/BioGRID) [PMID 25416956, 32296183]; KRT222 (BioGRID) [PMID 33961781]; KRT24 (IntAct/BioGRID) [PMID 32296183]; KRT27 (IntAct/BioGRID) [PMID 32296183, 33961781]; KRT31 (IntAct/BioGRID) [PMID 25416956, 32296183, 33961781]; KRT32 (BioGRID) [PMID 33961781]; KRT34 (IntAct/BioGRID) [PMID 32296183, 33961781]; KRT35 (IntAct/BioGRID) [PMID 32296183]; KRT36 (IntAct/BioGRID) [PMID 32296183]; KRT38 (IntAct/BioGRID) [PMID 25416956, 29892012, 31515488, 33961781]; KRT40 (IntAct/BioGRID) [PMID 25416956, 32296183, 33961781]; KRT75 (IntAct/BioGRID) [PMID 32296183]; LAMC3 (BioGRID) [PMID 33961781]; LCA5 (IntAct/BioGRID) [PMID 25416956]; LZTS1 (IntAct/BioGRID) [PMID 32296183]; MAPRE1 (IntAct) [PMID 26496610]; MARS1 (BioGRID) [PMID 26344197]; MBIP (IntAct/BioGRID) [PMID 25416956]; MCC (IntAct/BioGRID) [PMID 32296183]; MED4 (IntAct/BioGRID) [PMID 25281560, 25416956, 32296183, 33961781]; MEOX1 (IntAct/BioGRID) [PMID 25416956]; MEOX2 (IntAct/BioGRID) [PMID 25416956]; MIS18A (IntAct/BioGRID) [PMID 28514442, 32296183, 33961781].
TXLNA interacts with MOV10 (BioGRID) [PMID 22658674]; NACA (IntAct/BioGRID) [PMID 21903422]; NACA4P (IntAct/BioGRID) [PMID 21903422]; NDC80 (IntAct/BioGRID) [PMID 25416956, 29892012, 30886144, 31515488, 34079125]; NFKBIB (BioGRID) [PMID 35831314]; NHLRC2 (BioGRID) [PMID 31594818]; NIN (IntAct/BioGRID) [PMID 26638075, 28718761]; NINL (IntAct/BioGRID) [PMID 26638075]; NKAPD1 (IntAct/BioGRID) [PMID 32296183]; NMI (IntAct/BioGRID) [PMID 25416956, 32296183]; NSMCE2 (IntAct/BioGRID) [PMID 25416956, 32296183]; NTRK1 (BioGRID) [PMID 25921289]; NUP62 (IntAct/BioGRID) [PMID 25416956, 32296183]; NXF1 (BioGRID) [PMID 22658674]; ODAD1 (BioGRID) [PMID 33961781]; OFD1 (IntAct/BioGRID) [PMID 26638075]; OLIG2 (IntAct/BioGRID) [PMID 32296183]; OSBPL1A (BioGRID) [PMID 33961781]; OTUB1 (IntAct/BioGRID) [PMID 26752685]; PCM1 (IntAct/BioGRID) [PMID 26638075, 34079125]; PDCD2 (BioGRID) [PMID 33961781]; PDIA3 (BioGRID) [PMID 26344197]; PFKP (BioGRID) [PMID 26344197]; PIAS2 (IntAct/BioGRID) [PMID 32296183]; PIBF1 (BioGRID) [PMID 33961781].
TXLNA interacts with PIH1D1 (BioGRID) [PMID 28515276]; PINK1 (BioGRID) [PMID 31300519]; PLEKHA4 (BioGRID) [PMID 31091453]; PLOD2 (BioGRID) [PMID 35831314]; PPFIA1 (IntAct/BioGRID) [PMID 25416956, 29892012, 31515488]; PPM1B (BioGRID) [PMID 37506885]; PPP1R13B (IntAct/BioGRID) [PMID 32296183]; PPP1R21 (IntAct/BioGRID) [PMID 28514442]; PRDM16 (BioGRID) [PMID 32296183]; PRKN (BioGRID) [PMID 35987950]; PRNP (BioGRID) [PMID 36543142]; PRPF3 (IntAct/BioGRID) [PMID 32296183]; PSMA4 (BioGRID) [PMID 35831314]; PSME2 (BioGRID) [PMID 35831314]; QARS1 (BioGRID) [PMID 22939629]; RAF1 (BioGRID) [PMID 36244648]; RASSF8 (IntAct/BioGRID) [PMID 32296183]; RCOR3 (IntAct/BioGRID) [PMID 25416956]; RDX (BioGRID) [PMID 35831314]; RET (BioGRID) [PMID 26638075, 34079125]; RGS20 (IntAct/BioGRID) [PMID 17353931, 28514442, 33961781]; RINT1 (IntAct/BioGRID) [PMID 25416956, 32296183]; RNF135 (IntAct/BioGRID) [PMID 28514442, 33961781]; ROCK2 (IntAct) [PMID 30413785]; RPN2 (BioGRID) [PMID 36168628].
TXLNA interacts with RUVBL2 (BioGRID) [PMID 26344197]; RXRB (IntAct/BioGRID) [PMID 26496610]; SDHB (BioGRID) [PMID 26344197]; SIKE1 (IntAct/BioGRID) [PMID 32296183]; SIRT6 (BioGRID) [PMID 24169447]; SLC25A21-AS1 (BioGRID) [PMID 36717926]; SMARCC2 (BioGRID) [PMID 26344197]; SMARCE1 (IntAct/BioGRID) [PMID 25416956]; SNF8 (IntAct/BioGRID) [PMID 32296183]; SNRNP27 (IntAct/BioGRID) [PMID 28514442]; SORBS3 (IntAct/BioGRID) [PMID 32296183]; SREK1 (IntAct/BioGRID) [PMID 32296183]; STAT3 (IntAct) [PMID 30413785]; STAU1 (BioGRID) [PMID 36232890]; STMN2 (IntAct/BioGRID) [PMID 25416956, 31515488]; STX12 (IntAct/BioGRID) [PMID 26186194, 28514442]; STX1A (IntAct/BioGRID/HPRD) [PMID 12558796, 24722188, 32296183]; STX1B (IntAct/BioGRID) [PMID 32296183]; STX3 (IntAct/BioGRID) [PMID 12558796, 26186194, 28514442, 33961781]; STX4 (BioGRID/HPRD) [PMID 12558796]; TANK (IntAct/BioGRID) [PMID 30561431]; TBC1D1 (IntAct/BioGRID) [PMID 32296183]; TBK1 (IntAct/BioGRID) [PMID 21903422, 28514442, 29395067, 32707033, 33961781, 36736316 and 1 more]; TCL1A (IntAct/BioGRID) [PMID 25416956, 32296183, 33961781]; TFIP11 (IntAct/BioGRID) [PMID 25416956, 31515488, 32296183].
TXLNA interacts with TIPARP (BioGRID) [PMID 35439318]; TNIP1 (IntAct/BioGRID) [PMID 25416956, 32296183]; TP53BP2 (IntAct/BioGRID) [PMID 25416956, 32296183]; TRAF7 (BioGRID) [PMID 33961781]; TRIM25 (BioGRID) [PMID 29117863]; TRIM44 (IntAct/BioGRID) [PMID 28514442, 33961781]; TRIM67 (BioGRID) [PMID 36215168]; TRPM8 (BioGRID) [PMID 22939629]; TTC27 (BioGRID) [PMID 22939629]; TTC33 (IntAct/BioGRID) [PMID 32296183]; TXLNB (IntAct/BioGRID) [PMID 21903422, 25416956, 28514442, 32296183, 33961781]; TXLNG (IntAct/BioGRID) [PMID 21903422, 22939629, 27173435, 28514442, 33961781]; TXNDC11 (IntAct/BioGRID) [PMID 26186194, 28514442, 33961781]; TXNDC12 (BioGRID) [PMID 22939629]; UFD1 (BioGRID) [PMID 22939629]; USHBP1 (IntAct/BioGRID) [PMID 25416956, 32296183]; UTP14C (IntAct/BioGRID) [PMID 32296183]; VPS52 (IntAct/BioGRID) [PMID 25416956, 32296183, 33961781]; WASHC1 (BioGRID) [PMID 32296183]; WASHC3 (IntAct/BioGRID) [PMID 25416956, 31515488, 32296183]; WHAMM (BioGRID) [PMID 33961781]; WIF1 (BioGRID) [PMID 33961781]; WIPI2 (BioGRID) [PMID 22939629]; XRCC5 (BioGRID) [PMID 35831314]; XRN2 (BioGRID) [PMID 22939629].
TXLNA interacts with YWHAZ (BioGRID) [PMID 35831314]; ZNF131 (BioGRID) [PMID 26841866]; ZNF426 (BioGRID) [PMID 33961781]; ZRANB1 (BioGRID) [PMID 35944360].
TXLNA is in a complex with ATG16L1 (CORUM) [PMID 14743216]; CCAR1 (CORUM) [PMID 14743216]; CDC37 (CORUM) [PMID 14743216]; CHUK (CORUM) [PMID 14743216]; HSP90AA1 (CORUM) [PMID 14743216]; HSP90AB1 (CORUM) [PMID 14743216]; IKBKG (CORUM) [PMID 14743216]; NFKBIB (CORUM) [PMID 14743216]; TBK1 (CORUM) [PMID 14743216].